Gene list: Mammillary body
Species: Mus musculus (genes given as human orthologs)
Database: Harmonizome dataset Allen Brain Atlas Adult Mouse Brain Tissue Gene Expression Profiles
Description: White fibrous tissue that replaces the regressing corpus luteum in the human ovary in the latter half of pregnancy, or soon after ovulation when pregnancy does not supervene. (BRENDA Tissue and Enzyme Source Ontology, BTO_0002784)
Set type: tissue
Association: gene-tissue associations by differential expression of gene across tissues
Measurement: gene expression by in situ hybridization

High expression (905):
ETAA1, SERPINB8, NKPD1, TMEM95, CCL2, MEOX1, GLS, NUP155, RPP21, SLC35H1, AADAT, FASTKD4, COL4A1, TMEM97, UHRF1, CEP41, ZG16, C3orf52, NXPH4, EDDM3B, CDK20, ERCC8, CCDC32, AKT1, TMEM273,
CD86, TRIM56, ARHGAP17, CLCC1, GHRHR, WDR55, STAB1, POU2F2, PITX2, CMKLR2, DDAH2, DNASE1L3, ASF1B, CENPF, NRSN1, DUSP13B, TMEM196, CMC2, SLC5A11, MIOX, FAM76B, C2orf80, GRM2, ZNF410, CD5L,
TM9SF4, SAV1, TMEM79, MYLK, ANXA13, IGF2, RNF38, PLET1, RPL37, DNA2, ZBP1, PTPN6, TAP2, MYPN, MPZL2, ARHGAP6, GAST, CHTF18, ADM, EBP, C2, ENPP1, EXOSC3, STXBP2, SPACA7,
SNCAIP, SULT1C3, FXYD5, APOF, PTS, CHRDL1, RIPK1, GIN1, DPEP1, MYBPC2, TIMP2, AIF1L, SLC7A5, AATF, D2HGDH, CHRM5, TSLIG2, ACRV1, HIF1A, GPX6, HYAL1, ZNF346, MKRN1, VKORC1, PARVG,
RNF139, CCL19, CLDN8, IMPA2, TMEM165, ACTL7B, ADCYAP1, SLC5A12, CARTPT, DDX47, FGB, TIGD3, DPH7, FRMD5, SIRT3, SKIDA1, CALR3, DAPK2, CHPT1, STK4, MIA2, GNAS, AMDHD2, IL6R, RIPPLY3,
AKR1B10, SERPING1, MOGAT2, HADH, OSBPL2, SLC7A6OS, PLAC1, EXOC6, CYP39A1, C2orf68, AAR2, GPR142, S100A6, SELL, SHISA2, FAM161B, TIFAB, SMAD2, OR1D2, DUOXA1, ITLN1, CPN1, HDC, OAZ1, MORN3,
PPP1R14D, TMEM14C, DCDC2, CSHL1, PELI2, NKAIN4, BIRC5, TTLL12, MYOZ1, SNX11, ALG9, CUL7, MTHFD2L, AADAC, NUFIP1, GPR174, ABCA13, PARP9, RGS7, P3H1, POLD2, NOS3, PSMG2, CFAP58, NUPR1,
TIPIN, GJD4, FKBP6, KATNA1, RETN, SNAP47, FBP2, CANX, CLDN10, SERPINA10, C1GALT1, UPK1B, C1S, HSPB7, TMPRSS6, RAD51D, SUV39H2, CXCL10, PILRA, IZUMO1, RYR3, AIMP2, TMEM106C, LGALS3, TXNRD2,
GRM6, SYTL4, HPN, SLA2, CAPS2, BAIAP2L1, RFC4, GFPT2, DNAAF6, TMCO4, PABPC4, MYH7, MTHFR, ASB9, CACNG1, DGKB, CDC42EP5, WFDC1, LOXL3, SLC38A7, CD44, MYO5B, ABCC9, JPH2, MASP2,
LMBR1L, PDIA5, TSPAN3, HYAL3, C3, REEP3, SPON2, CCL22, RPL12, DPYSL5, IL4R, TCF25, HES7, SLC35A1, VWA1, ARG1, DCPH1, RNF170, PLA1A, LYSMD3, HHAT, MYL12B, CDCA7, ALDH16A1, RFX7,
NATD1, HLA-DQA1, GNMT, TBC1D8B, PLEKHF2, TNFRSF11B, ZNF518B, P2RY14, LANCL1, COL5A2, CYP26A1, MSRB2, TRIM31, SLC44A4, CSNK1E, CDK18, MYOCD, TP53RK, KDM4B, AFM, NFIL3, PDC, CCDC127, MGAT1, EGF,
GPX7, CCN4, VTN, RTP2, ACOX1, CREM, DENND4B, YIPF7, GET4, SEMA4G, GEMIN4, SLC16A10, TIMP1, CNTN5, CFAP418, EMP3, FMO1, DPH6, IL1RAPL1, COMMD3-BMI1, CCNB1, SLC15A2, FHL5, CD180, BDNF,
NECAP2, SARDH, CCNE2, PLEK2, GPR156, FOXL1, NOX4, CYP2E1, CALCRL, SMPD2, GTF2I, MAP7D3, F3, CP, PWP1, IL4, WIF1, TRMT6, CAPN9, IGFBPL1, MEIOC, TMEM184B, HOXD10, GGCX, PGLYRP1,
RNASE9, C11orf24, FASTKD5, PLCB3, CD74, CCDC77, PDGFRB, LOX, BLOC1S4, CMTM8, TRAPPC5, PROM2, ZNF354A, RABL3, CENPQ, PIK3R4, ME2, RAD51B, RPS6KB2, ISL2, WDR46, MCTP1, HSD17B2, ALPG, C1orf50,
CST5, FTCD, SECTM1, SLC28A2, LRCH1, MBL2, ATP6V0A4, YTHDF2, MACROH2A1, FOXB1, SLC25A24, MTMR9, TRIM27, CRIPTO, ANXA4, BUB3, BCAN, MLF1, THAP2, IFT70A, OR2T1, IL20RB, HPX, ELOVL3, SLC51A,
CANT1, CTXN2, MED27, TGS1, CXCR2, ATP6V1C1, SERPINB12, RWDD4, MRPL32, SERPINA11, SPTSSB, GLO1, CXCL17, CETN3, CTSK, COX16, ADAMTS2, UNC119, IPO9, SLIT2, CRISPLD1, FGG, COL19A1, EXOSC7, MAPK9,
EPS8L1, LAIR1, EPB41L5, CXCL13, GNB2, FGL2, LSM14A, CERS3, DERA, LMNA, FBLN1, LRRC42, BRCA1, EIF4EBP1, ALDH2, BRINP3, TCL1A, EMG1, KRT14, AKAP10, SIRT5, CFB, OASL, WNT6, FBXO8,
RGS1, DNER, STMND1, C11orf86, SCARF2, NXPH1, LZTFL1, WEE2, HDGF, DNASE2, CES4A, FGFR4, PDZK1, ASCL2, GZMK, GIGYF1, EPHA8, IDO2, RPS27L, PNN, HAND1, TDRD7, EPHB1, CD320, PPOX,
CYP3A5, SDF4, ZFP42, STAT5A, SCG2, PLSCR3, IPO4, MACROH2A2, SMC5, MAT1A, LAMB2, SEC31B, TNRC6A, TMEM145, EPHX3, GRM7, BSX, TBC1D10B, AARSD1, BMX, PCSK1N, CRIP3, BLOC1S1, TMEM45B, CHD2,
FRG1, AFF3, RPL6, PCBD1, GABRG2, FBXO32, ZSWIM3, SEMA4A, CATSPER3, PRSS50, INTS8, WASHC1, ZC3HC1, AOX1, PABPC4L, MYCBPAP, NLRX1, RBMX2, CLEC11A, PACRGL, AXL, MACROD1, GJB5, SLC17A2, COL11A1,
ALPI, FLT1, KERA, COL4A5, MMP11, ZC3H8, FBP1, PIPOX, NPDC1, TMUB1, CPXM2, EDEM1, DEGS2, JUN, NIPSNAP3A, CIDEB, RECQL5, METTL22, GUCY2C, MYL9, JADE1, NOP16, FBLIM1, BMP15, REPS2,
RPRM, PGM1, PRR5, TEX11, TRAM2, ABHD5, SLC4A1, METTL18, BEX4, LRIT1, HSP90B1, MAPKAP1, CREB3L3, ZDHHC4, RIMOC1, HTR3B, RAD51AP1, PSKH1, NRP2, ZFAND2B, ABHD14B, FXYD1, NUTF2, IGBP1, VPS16,
SLC25A35, EXOSC2, ANKS6, RNPEPL1, GPR22, ARMC12, DNAAF5, F10, CPSF4L, RNF40, ARMC7, PIK3C2B, ATP6V1B1, RHBDF2, G3BP1, GOLGA5, ARPC1B, CHRNB1, CD300E, PDE6A, NFYC, EML6, ANKMY2, TAC1, CHST7,
MYL6B, TXNIP, UNG, MRPS35, MAGEB16, BTN1A1, TMPRSS11D, H2AZ1, BGN, SHISA9, DAPL1, SPATA4, TMEM144, SERPINI1, KATNBL1, NLRP5, DCN, GATA2, FANK1, WDR73, CRYZ, FCGRT, ADAT1, LOC102723899, GGT1,
MEPCE, RNF135, NKG7, TSC22D1, CRTAP, CAV1, CLSTN2, PDK4, GNAO1, PPIH, GNB1L, STK3, CPE, PER3, HCK, TWSG1, FABP5, PELI1, ZFP36, DENND2B, GDPGP1, PARD6G, HOOK3, KLK3, GTF2IRD1,
TKT, PHKB, GRHPR, ABTB1, ACOXL, ACCS, HNMT, G6PC1, RABAC1, IL1RN, XXYLT1, PLA2R1, ATG7, MATK, ORC5, ARF6, FAM114A2, ZNF565, NAA80, FASLG, USE1, SGSM1, APLN, CST11, RNF185,
EMCN, NHLH2, UGT1A4, RSU1, C1orf146, SVBP, DOCK7, CRIP1, CCNB2, CCNH, SLC5A2, BATF3, LIAS, PPEF2, ART4, RBM11, MYOC, BARHL2, IL18BP, COL9A1, IKZF1, INO80C, TGFBR1, C1QTNF6, WDR6,
DDX3Y, APOBEC3B, LMO4, CLDN5, PIEZO2, PLSCR1, OR6S1, TMPRSS7, MAML3, TMEM209, TMEM168, KEAP1, OPTC, MED7, PLA2G10, DCAF10, SERPINA12, NOXA1, CNGA2, ARL6, LEFTY1, SLC6A11, UBASH3A, RFX1, LRRC40,
ETFA, ZNF658, CREBZF, P2RY1, ASB4, EPX, PGM2, GJB2, MATN1, CLN3, CDKL4, ABCG2, MPO, PANX3, GRB7, PACC1, SASS6, TMEM219, BCL2L10, GBP7, USP21, MAGEB1, TTC4, TNK1, KIF24,
PDILT, ENG, MLC1, SCNN1G, GSTA3, RAB30, POSTN, PFDN5, ST8SIA3, FAM181B, BAIAP2L2, COL6A2, B4GALT4, MPPED2, KIF22, CD200, EVA1A, DPM3, ADGRL2, NMRK1, FOXS1, PDIK1L, DNAJC24, C1QTNF2, STMN4,
GJB6, IL13RA1, ADAM28, KCNH8, ALDH9A1, CENPO, LDB1, NANS, OR52D1, ENKD1, GPATCH2, APPBP2, UGT2B28, ARRDC2, TM4SF4, EBI3, CBX2, HGD, CHAD, PEX11G, ZNF263, SLC13A3, CAVIN2, NALF1, MFAP2,
CIAO3, CWC15, VRK2, KDM8, RPS6KA6, FREM2, THUMPD1, P3H4, FZD2, NUDT1, MYOT, DMWD, ADH7, TMEM185B, COL1A1, CINP, MOGAT1, CYP7B1, TNS2, DNAJC16, NLRP2, COMMD8, P2RX7, P2RY10, FBXO43,
RWDD2B, COX7A2, NELFE, WNT8A, IGSF1, IL2RB, GPN3, GALM, ZBTB37, USP19, PROC, ANGPTL7, TSPOAP1, BTK, ADAT2, PAH, SPRY1, ELOF1, NAB2, HECA, CD96, TAPBPL, RNF115, THBD, CLCA1,
LMBRD1, KIAA1328, TARS1, ABCB11, PPP1R16A, EZH2, DNAAF2, MMP9, SOCS4, MGARP, RASSF7, TMT1A, AIRE, CD1D, VMA22, PTPRCAP, SRGAP1, FAM178B, PRDM9, FABP3, GPR35, LRTM1, ENKUR, RNASE4, EMC6,
UFSP1, TMPRSS11A, DDX39A, ZNF664, JUND, POU2AF1, ADI1, STYXL1, SMIM5, GRAP2, SLC6A12, WIPF2, USB1, IL1R2, MTSS2, ASB15, TCEA2, CCL24, SYCE1, RALYL, MUC13, ZFYVE19, BTN2A2, HSP90AB1, ERCC6L,
ARHGEF17, PNLIP, KAT8, PLEKHF1, NXPE2, ECHDC1, ZNF362, SERP1, MBD6, E2F2, RBM4B, GALNT13, IFIT2, PER2, KCNE4, RIN2, TMEM117, RNASE2, C19orf47, SIGLECL1, GLE1, PCP4, EFR3B, MTMR10, NIF3L1,
CST8, USP16, PELO, SCAMP4, TMT1B

Low expression (682):
PNPLA5, ISG20L2, USP44, TRPV2, C19orf18, TDP2, CTRB2, TMEM170A, ADRA1A, LMTK2, METTL1, RASEF, ABO, KLHDC1, WDR64, OLFM4, PLEKHG4, TTLL4, RAB33B, TP73, REG3A, EIF5B, ZNF367, RALGPS1, RAD51C,
DSC1, MTDH, CDKN2A, NSMCE3, RBP2, NDUFB6, LGI1, URB1, DUOX1, NIT1, CES5A, NPTX1, ORMDL2, R3HCC1L, ZNHIT2, MNAT1, C16orf46, PEDS1, GPATCH1, DMXL1, MSH3, NELL1, PDS5A, NQO1, PASK,
PAN2, PRPF39, RPF1, OAZ3, MTPAP, MED22, H2AJ, TFAP2A, TBC1D30, TNMD, ENTREP2, SLC15A5, TENT4A, MYSM1, CFAP53, BCL2L15, CREBBP, ITGB1BP2, TRPA1, STAC, YKT6, RPS6KA1, SCUBE2, XK, PDE10A,
NUP62, SCFD1, TEDC1, METTL4, BSN, POLD3, DCST1, SYNE4, ABCA4, ST6GALNAC2, KLF8, PRSS46P, GRIN2A, CCDC148, SAFB2, PIGB, SGCB, KCTD2, DIAPH1, PHIP, RP2, LYSMD1, GPBAR1, PCCB, SOWAHD,
LRRN4, SERTAD2, CCDC87, TINAG, SKIC2, STAP1, EEF1AKMT2, TCEANC2, PRKAG1, DCAF15, NSUN7, CIT, DDHD2, FAM91A1, XTBD1, ASPRV1, PRDM10, HAAO, MYDGF, BCOR, CTBP2, IFI16, ZBTB16, ZNF775, PDCD10,
TRMT44, ACAD11, TMEM86B, CUL9, SEC23IP, SLC26A9, SPRY3, TRAPPC1, NUP85, RIOX1, MRPL44, EID2, PCNX3, NEK3, ANGPTL6, GRIA3, TLK1, XAF1, TEN1, TOGARAM1, NET1, TESC, HOXD3, JMJD1C, ZNF48,
DDX10, FAM171A1, RTP1, MBTPS2, CEP295, NUP188, ZNF585A, KHNYN, CALHM6, PTGES, TSEN15, WDR89, DDA1, TPM3, SLC45A4, ZDHHC8, VIRMA, TYW1, FBXL15, RIMS1, GDF10, NFKBID, GMEB2, MCAT, HSF1,
TRIM35, UFM1, CDK8, CTSG, ZNF385B, SEL1L, SLC25A16, NKAP, TRIM10, PPIG, ECSCR, PRDM15, ROBO3, LDAF1, RAB11FIP2, NAT10, RNF20, IL18RAP, FBXO47, ARL14EPL, RNASEH2C, ARHGEF39, STIM2, ZNF560, MRRF,
CTCF, ANKRD33B, FOXI2, SHISA6, FANCD2, ZC3HAV1L, DDX28, POLR1E, STK10, IER5L, FAM3B, WDR59, KPNA4, HAUS3, DDX4, IRF2BPL, RNF4, MED13, RNF157, MSRB1, CAMTA2, KRT12, MCL1, KAT6A, SCTR,
NOL9, WDR82, MSC, MED16, IRAK3, POLG, HAPLN1, CBL, ZNF516, GEMIN8, CYB5R2, LOC101928220, TOPORS, TBX4, CIP2A, POLG2, YEATS2, HFE, GLCCI1, SORBS1, RANBP3, AMTN, RO60, PMS2, ANKRD13C,
DFFB, AP4S1, ACTR6, PIGX, GAL3ST2, CFAP91, PAQR9, LRRIQ1, PAPOLB, AP1AR, GRAMD1B, GTPBP2, COX20, NT5C, ZBTB46, SPIN4, ATXN3, ARL4D, DMRTC2, SLC29A2, NETO2, JPH1, LRRFIP1, CRB2, WWC2,
LIN28A, SLC17A7, WDR20, ATP5MF-PTCD1, TBC1D2, KLF12, EPC1, NEB, KCTD6, DGKI, PPM1L, CFAP184, WASF2, FBXO7, GTPBP3, TSKS, SYNCRIP, YOD1, WDR7, WDFY1, BRAP, RDH11, TIMM44, CCDC121, CCT5,
FUT9, TTC33, KRT76, IKZF2, EDA2R, SALL1, LOC100652824, PBRM1, KLF9, PARP1, WTAP, ZBTB6, TMEM14A, ZBTB25, XPOT, SALL2, LMNB1, CACNG2, PNLIPRP1, SLC4A7, RNF146, SPOUT1, CEP152, RBM41, BICD1,
PHOSPHO1, STARD3, RNF207, LRRIQ3, ABCG1, OVOS2P, UXS1, TNFRSF13B, DPM1, SNIP1, OGDHL, STAR, SMAD4, TECPR2, SLC10A1, ZSCAN12, CCDC66, CBX6, KLF13, CDK6, JAGN1, PGP, RUVBL2, NEK9, GNA12,
KIAA2013, ZNF112, PSME2, TRAPPC8, SPATA6, RAB10, PIWIL2, PPP2R5E, MAP2K7, CRACR2A, DUSP28, POR, PWWP2B, FAM135B, SMC3, BAG5, OR5AR1, LMBRD2, CD8A, LDAH, ZNF668, CSNK2A2, GSTK1, ZFP62, RPS19BP1,
PSMA8, PDS5B, TEX26, MTIF3, THSD7A, AK7, ABCC5, ORC4, OIT3, APEX1, DOK7, POLR2E, MRPL9, NLRP4, CPNE4, RASSF3, DIXDC1, RIPOR1, NEDD1, UPK1A, NT5M, YBX2, DZIP1L, ARF4, RDH14,
DNAI2, RAB11B, LIN7B, UBQLN4, KLHL30, CCDC60, RECQL4, DIMT1, POLE4, SOSTDC1, CTR9, SYNDIG1L, FGD4, KNTC1, SRGAP2, DCUN1D3, RETREG3, ARFGEF3, INCA1, GOPC, PABPC1L, KCNQ3, ZBTB26, DNAAF3, GPR141,
NUDT19, VGLL3, MED20, AK9, VPS8, CSAD, RNFT2, PREB, INSM1, MYPOP, GPKOW, SRSF9, ZNF608, FXYD4, PGM5, ZNF710, SLC25A40, ZNF597, HS3ST2, IBTK, PPM1H, CLCN2, IGF1R, UNC50, GOLGA1,
CLMP, ATG14, ARID5B, MSL2, CYP4A11, HNRNPR, PRADC1, PDCD2L, MPDZ, SNTB2, JSRP1, DRC5, ING1, TMEM238, HLA-A, NDUFA8, FAM13C, INSIG2, SEPTIN2, DHH, CSE1L, UBE2E1, PLS1, IMP4, EMC7,
ACTR1B, NPLOC4, RPP30, BTBD10, TRIM9, APBA2, ALOXE3, ZNF8, MTMR3, DNAJB14, DCTN6, ATP2B2, RPRD2, ITPR2, IL13, TPRG1, RLF, TSC2, APH1A, DNAH12, KRT75, RPS6KA3, HARS1, PLAG1, SFMBT1,
ASXL2, FOXK1, FBXW7, ADCY9, BBIP1, MYBL1, CHMP7, C3orf18, DGKE, ZNF471, IFT20, ATP5MK, ASAP2, HSPBAP1, WDR54, ARL13A, BDP1, NAALADL1, HECTD1, DLC1, NPM2, PLPBP, PPP1R14B, MRPL49, GDPD1,
KLF14, IPO7, FBXL9P, ZNF212, IFT22, IL22RA1, COPS8, MEFV, USP31, CSTF1, GMPPA, TM2D1, CPLANE2, COQ10A, POLR2J, PPP4R2, FHIP2B, EVI5, CREG1, TRA2A, KIF16B, BFSP1, FBRSL1, STYXL2, PSMD6,
PSMB2, TPPP2, GPR137C, UCN, CC2D1B, INTS15, NAA40, SLC25A26, ARHGEF11, PIM3, PPP3R1, HIGD2A, GDF11, EHD1, GPT2, TTC39B, ANKZF1, NRN1L, IRF2BP1, ZC3H7B, COPS7B, ZNF839, DACT1, SLC9D1, MMP24,
SUSD4, EMC10, JAK1, NEO1, C4orf17, PCDHGB4, TMBIM4, ELOVL2, PKP2, RAVER1, ATG4C, MEIOB, TTC21B, CCL13, C1orf116, DTX4, KCNJ12, TMEM8B, MRPL34, NAA30, KPNA6, ZNF704, IREB2, DEUP1, CD70,
POLM, C6orf120, MOB4, DNAH6, PAIP1, FABP2, LRP8, PTRH1, CBR3, SLC38A9, ICA1, USP5, PPT1, EIF1AX, MCU, LVRN, XDH, THOC7, CCNE1, TBC1D31, ZNF354C, KIF26A, YPEL3, GNPDA1, RNF181,
SVOPL, RB1CC1, TTLL11, ZNF771, PLCB1, RNF216, ENTPD7, CBLB, RPS6KA5, RHOB, RNF220, CD40LG, DUSP5, ZSWIM2, IMPA1, MSTN, SLC5A7, LDLRAD4, ZFTRAF1, MYO3A, LETM1, WDR44, TPR, SLC36A3, ZDHHC11,
ABCE1, CFAP107, ZNF292, CLDN18, MAGI3, AP1M1, KCNJ4, SIN3A, HMX2, ZNF513, PPP1R3G, RECQL, COQ6, DPH1, TMEM102, ZNF804A, CCT8L2, YPEL5, CCDC92, HOMER3, SRPK1, TBX20, RAB28, DNAH10, KLRG1,
RSL1D1, DSTYK, NCAPD3, BUD13, ERC1, GTSF1L, C6orf163
